Organism: Schizosaccharomyces pombe
Source: PomBase single-locus phenotype annotations

Genes whose perturbation gives this phenotype (4):
- ppr10 (protein Ppr10): ppr10delta (deletion, quantitative PCR) PMID:29878109
- ppr3 (PPR repeat-containing protein Ppr3): ppr3delta (deletion, quantitative PCR) PMID:29878109
- ppr4 (translation regulator Ppr4): ppr4delta (deletion, quantitative PCR) PMID:29878109
- ppr6 (PPR-repeat protein ppr6): ppr6delta (deletion, quantitative PCR) PMID:29878109

Phenotype: increased level of flocculin gene mRNA during vegetative growth
A cell phenotype observed in the vegetative growth phase of the life cycle in which the amount of one or more RNAs transcribed from genes encoding flocculins measured in a cell is higher than normal (i.e. higher than observed in wild-type cells).
Identifier: FYPO:0006596
Synonyms: increased level of flocculin gene RNA during vegetative growth; increased level of flocculin gene transcripts during vegetative growth
Parent terms: is a increased RNA level during vegetative growth
